Organism: Homo sapiens
Source: Harmonizome dataset GO Biological Process Annotations 2025
Set type: biological process
Association: gene-biological process associations from curated gene annotations
Measurement: association by literature curation

Genes (25):
ACAA2, ACLY, ARV1, CES1, CYP51A1, DHCR24, DHCR7, FDFT1, HMGCR, HMGCS1, HSD17B7, INSIG1, INSIG2, LBR, LMBR1, MSMO1, MVD, MVK, NPC1L1, NSDHL, PLPP6, PMVK, SH3D19, TM7SF2, UBL4A

Set: secondary alcohol biosynthetic process
Link: http://amigo.geneontology.org/amigo/term/GO:1902653
